Organism: Rattus norvegicus
Source: miEAA, GO Annotations indirect mature

microRNAs (3):
- rno-miR-292-5p
- rno-miR-30a-5p
- rno-miR-30e-5p

microRNA set: negative regulation of dense core granule exocytosis (GO:1905414)
